Methylenetetrahydrofolate Reductase Deficiency (MTHFRD)
Homo sapiens, PathWhiz, Enrichment Map gene sets

Identifier: PW000519

Genes (12):
- ALDH1L1 (aldehyde dehydrogenase 1 family member L1)
- DHFR (dihydrofolate reductase)
- FPGS (folylpolyglutamate synthase)
- FTCD (formimidoyltransferase cyclodeaminase)
- GGH (gamma-glutamyl hydrolase)
- MTFMT (mitochondrial methionyl-tRNA formyltransferase)
- MTHFD1 (methylenetetrahydrofolate dehydrogenase, cyclohydrolase and formyltetrahydrofolate synthetase 1)
- MTHFD1L (methylenetetrahydrofolate dehydrogenase (NADP+ dependent) 1 like)
- MTHFD2 (methylenetetrahydrofolate dehydrogenase (NADP+ dependent) 2, methenyltetrahydrofolate cyclohydrolase)
- MTHFR (methylenetetrahydrofolate reductase)
- MTHFS (methenyltetrahydrofolate synthetase)
- SLC46A1 (solute carrier family 46 member 1)
